# PMC2817430__F1

Organism: Homo sapiens
Source: Harmonizome dataset PFOCR Pathway Figure Associations 2024
Set type: pathway
Association: protein-pathway associations extracted from figures in published literature
Measurement: association by literature curation

Phylogenomics of Sterol Synthesis: Insights into the Origin, Evolution, and Diversity of a Key Eukaryotic Feature (Pathway Figure Optical Character Recognition, )

Genes (9):
EBP, DHCR24, LSS, KLHL27, TM7SF2, NSDHL, DHCR7, C5, ERG28

Study: PMC2817430
Link: https://pfocr.wikipathways.org/figures/PMC2817430__F1.html
